Gene set: MLL1-WDR5 complex
Species: Homo sapiens
Database: Harmonizome dataset CORUM Protein Complexes
Link: http://mips.helmholtz-muenchen.de/genre/proj/corum/complexdetails.html?id=5386
Set type: protein complex
Association: protein-protein complex associations from curated complexes
Measurement: association by literature curation

Genes (27):
ASH2L, BACC1, CHD8, E2F6, HCFC1, HSPA4, INO80C, KANSL1, KAT8, KMT2A, LAS1L, MCRS1, MGAM, PELP1, PHF20, PRPF31, RBBP5, RNF2, RUVBL1, SENP3, TAF1, TAF4, TAF6, TAF7, TAF9,
TEX10, WDR5
